SULT1C4 (Homo sapiens): relations recorded in curated interaction databases

SULT1C4 interacts with ANAPC1 (BioGRID) [PMID 33961781]; ANAPC5 (BioGRID) [PMID 33961781]; ANAPC7 (BioGRID) [PMID 33961781]; ANKHD1 (BioGRID) [PMID 33961781]; ARAP3 (BioGRID) [PMID 33961781]; ARHGAP32 (BioGRID) [PMID 33961781]; ARHGEF4 (BioGRID) [PMID 33961781]; ARMCX5 (BioGRID) [PMID 33961781]; ATXN2 (BioGRID) [PMID 33961781]; CCP110 (BioGRID) [PMID 33961781]; CCZ1 (BioGRID) [PMID 33961781]; CCZ1B (BioGRID) [PMID 33961781]; CDK7 (BioGRID) [PMID 33961781]; CNOT7 (BioGRID) [PMID 33961781]; COPE (BioGRID) [PMID 26344197]; CSE1L (BioGRID) [PMID 26344197]; DNMBP (BioGRID) [PMID 33961781]; DOCK7 (BioGRID) [PMID 33961781]; EIPR1 (BioGRID) [PMID 33961781]; ERF (BioGRID) [PMID 33961781]; ESRP2 (BioGRID) [PMID 33961781]; ETV3 (BioGRID) [PMID 33961781]; FAM91A1 (BioGRID) [PMID 33961781]; GFPT2 (BioGRID) [PMID 33961781]; GIGYF2 (BioGRID) [PMID 33961781].
SULT1C4 interacts with GPAT2 (BioGRID) [PMID 33961781]; HAUS3 (BioGRID) [PMID 33961781]; HAUS5 (BioGRID) [PMID 33961781]; HAUS6 (BioGRID) [PMID 33961781]; HAX1 (BioGRID) [PMID 33961781]; HDAC3 (BioGRID) [PMID 33961781]; HELZ (BioGRID) [PMID 33961781]; HOOK1 (BioGRID) [PMID 33961781]; HPS3 (BioGRID) [PMID 33961781]; HPS6 (BioGRID) [PMID 33961781]; HSPA1A (BioGRID) [PMID 30021884]; HSPA1B (IntAct/BioGRID) [PMID 30021884]; HSPA7 (BioGRID) [PMID 30021884]; IFT122 (BioGRID) [PMID 33961781]; IFT140 (BioGRID) [PMID 33961781]; IQGAP3 (BioGRID) [PMID 33961781]; IQSEC1 (BioGRID) [PMID 33961781]; KHK (BioGRID) [PMID 26344197]; KIAA1671 (BioGRID) [PMID 33961781]; LRBA (BioGRID) [PMID 33961781]; LSS (BioGRID) [PMID 33961781]; MAGED1 (BioGRID) [PMID 33961781]; MAP1S (BioGRID) [PMID 33961781]; MAP7 (BioGRID) [PMID 33961781]; MEX3D (BioGRID) [PMID 33961781].
SULT1C4 interacts with MISP (BioGRID) [PMID 33961781]; MTMR1 (BioGRID) [PMID 33961781]; MTUS1 (BioGRID) [PMID 33961781]; N4BP2L2 (BioGRID) [PMID 33961781]; NBEAL2 (BioGRID) [PMID 33961781]; NPHP4 (BioGRID) [PMID 33961781]; NPRL3 (BioGRID) [PMID 33961781]; PEX6 (BioGRID) [PMID 33961781]; PHLDA1 (BioGRID) [PMID 33961781]; PHLDB3 (BioGRID) [PMID 33961781]; PI4K2B (BioGRID) [PMID 33961781]; PI4KA (BioGRID) [PMID 33961781]; PLEKHG4 (BioGRID) [PMID 33961781]; PMS1 (BioGRID) [PMID 33961781]; PNPLA2 (BioGRID) [PMID 33961781]; PTBP3 (BioGRID) [PMID 33961781]; RAD17 (BioGRID) [PMID 33961781]; RGL3 (BioGRID) [PMID 33961781]; RIC8B (BioGRID) [PMID 33961781]; RICTOR (BioGRID) [PMID 33961781]; RLIM (BioGRID) [PMID 33961781]; RNF123 (BioGRID) [PMID 33961781]; RPAP1 (BioGRID) [PMID 33961781]; RPS6KA4 (BioGRID) [PMID 33961781]; RTEL1 (BioGRID) [PMID 33961781].
SULT1C4 interacts with RTKN (BioGRID) [PMID 33961781]; SAV1 (BioGRID) [PMID 33961781]; SBF1 (BioGRID) [PMID 33961781]; SHKBP1 (BioGRID) [PMID 33961781]; SLFN5 (BioGRID) [PMID 33961781]; SMARCD1 (BioGRID) [PMID 33961781]; SMG8 (BioGRID) [PMID 33961781]; SULT1C2 (IntAct/BioGRID) [PMID 26186194, 28514442, 33961781]; TAB1 (BioGRID) [PMID 33961781]; TANGO6 (BioGRID) [PMID 33961781]; TBC1D2B (BioGRID) [PMID 33961781]; TBCD (BioGRID) [PMID 33961781]; TBK1 (BioGRID) [PMID 33961781]; TCF7L2 (BioGRID) [PMID 33961781]; TCP11L1 (BioGRID) [PMID 33961781]; THUMPD3 (BioGRID) [PMID 33961781]; TRIM32 (BioGRID) [PMID 33961781]; TTF2 (BioGRID) [PMID 33961781]; TUBA1A (BioGRID) [PMID 33961781]; TUBA1C (BioGRID) [PMID 33961781]; TUBB8 (BioGRID) [PMID 33961781]; TUBGCP2 (BioGRID) [PMID 33961781]; TUBGCP3 (BioGRID) [PMID 33961781]; TXNRD3 (BioGRID) [PMID 33961781]; UCKL1 (BioGRID) [PMID 33961781].
SULT1C4 interacts with VPS16 (BioGRID) [PMID 33961781]; VPS18 (BioGRID) [PMID 33961781]; VPS41 (BioGRID) [PMID 33961781]; WASHC5 (BioGRID) [PMID 33961781]; WDR11 (BioGRID) [PMID 33961781]; WDR59 (BioGRID) [PMID 33961781]; ZNF195 (BioGRID) [PMID 33961781]; ZNFX1 (BioGRID) [PMID 33961781]; ZNG1C (BioGRID) [PMID 33961781]; ZSWIM8 (BioGRID) [PMID 33961781].